# protein tyrosine/serine/threonine phosphatase activity

Organism: Arabidopsis thaliana
Source: Gene Ontology annotations
Aspect: molecular function
Evidence codes: IDA direct assay; IEA electronic annotation

Catalysis of the reactions: protein serine + H2O = protein serine + phosphate; protein threonine phosphate + H2O = protein threonine + phosphate; and protein tyrosine phosphate + H2O = protein tyrosine + phosphate.

Genes annotated directly (2):
- AT3G09100 (mRNA capping enzyme family protein): enables, IEA
- DSPTP1 (dual specificity protein phosphatase 1): enables, IDA PMID:10036776; IDA PMID:14570888

Further genes annotated to more specific terms (2):
MKP1, MKP2

Identifier: GO:0008138
Parent terms: is a phosphoprotein phosphatase activity
Child terms with annotated genes: MAP kinase tyrosine/serine/threonine phosphatase activity (3)
